# SNAI2 (snail family transcriptional repressor 2)

Organism: Homo sapiens
Source: TFLink, small-scale evidence

Targets (16):
- CD44 (CD44 molecule (IN blood group)): chromatin immunoprecipitation assay, inferred by curator [GTRD, TRRUST]; PMID 29087512, 27924024, 20509143
- POU5F1 (POU class 5 homeobox 1): inferred by curator [TRRUST]; PMID 21567100, 29087512
- UBE2D3 (ubiquitin conjugating enzyme E2 D3): chromatin immunoprecipitation assay, inferred by curator [GTRD, TRRUST]; PMID 21044962, 29087512, 27924024
- HPGD (15-hydroxyprostaglandin dehydrogenase): inferred by curator [TRRUST]; PMID 17575121, 29087512
- CXADR (CXADR cell adhesion molecule): chromatin immunoprecipitation assay, inferred by curator [GTRD, TRRUST]; PMID 29087512, 27924024, 10487759
- MMP17 (matrix metallopeptidase 17): chromatin immunoprecipitation assay, inferred by curator [GTRD, ReMap, TRRUST]; PMID 27924024, 29087512, 29126285, 20019845
- LPAR2 (lysophosphatidic acid receptor 2): chromatin immunoprecipitation assay, inferred by curator [ReMap, TRRUST]; PMID 17671192, 29087512, 29126285
- VDR (vitamin D receptor): chromatin immunoprecipitation assay, inferred by curator [GTRD, IntAct_via_DoRothEA, ReMap, TRRUST]; PMID 29126285, 24234451, 20138990, 27924024, 29087512, 18485278
- FZR1 (fizzy and cell division cycle 20 related 1): chromatin immunoprecipitation assay, inferred by curator [GTRD, ReMap, TRRUST]; PMID 29126285, 21081648, 20053763, 27924024, 22899291, 15311212 and 2 more
- CDH1 (cadherin 1): chromatin immunoprecipitation assay, inferred by curator [GTRD, ReMap, TRRUST]; PMID 29126285, 21081648, 20053763, 27924024, 22899291, 15311212 and 2 more
- CXCL12 (C-X-C motif chemokine ligand 12): inferred by curator [TRRUST]; PMID 22074556, 29087512
- CDH2 (cadherin 2): chromatin immunoprecipitation assay, inferred by curator [GTRD, ReMap, TRRUST]; PMID 29126285, 29087512, 21796367, 27924024
- L1CAM (L1 cell adhesion molecule): chromatin immunoprecipitation assay, electrophoretic mobility shift assay, inferred by curator [GTRD, HTRI, ReMap]; PMID 29126285, 27924024, 21109948, 22900683
- MMP9 (matrix metallopeptidase 9): inferred by curator [TRRUST]; PMID 22074556, 29087512
- CXCR4 (C-X-C motif chemokine receptor 4): chromatin immunoprecipitation assay, inferred by curator [GTRD, ReMap, TRRUST]; PMID 29087512, 22074556, 29126285, 27924024
- JAG1 (jagged canonical Notch ligand 1): chromatin immunoprecipitation assay, inferred by curator [GTRD, ReMap, TRRUST]; PMID 29087512, 29126285, 27924024, 20509143
